Organism: Macaca mulatta
Source: Gene Ontology annotations
Aspect: molecular function
Further genes annotated only to more specific terms: 628
Evidence codes: IBA biological aspect of ancestor; IEA electronic annotation

Genes annotated directly (5):
- AGPAT5 (1-acylglycerol-3-phosphate O-acyltransferase 5): enables, IBA; IEA
- LCLAT1: enables, IBA; IEA
- LPGAT1: enables, IEA; IBA
- MBOAT1 (membrane bound O-acyltransferase domain containing 1): enables, IBA
- MBOAT2 (membrane bound O-acyltransferase domain containing 2): enables, IBA

Genes annotated directly: enables, IEA (64):
- ACAA1
- ACAA2
- ACAT1 (acetyl-CoA acetyltransferase 1)
- ACAT2 (acetyl-CoA acetyltransferase 2)
- AGPAT1 (1-acylglycerol-3-phosphate O-acyltransferase 1)
- AGPAT2 (1-acylglycerol-3-phosphate O-acyltransferase 2)
- AGPAT3 (1-acylglycerol-3-phosphate O-acyltransferase 3)
- AGPAT4 (1-acylglycerol-3-phosphate O-acyltransferase 4)
- CHAT (choline O-acetyltransferase)
- CPT1A (carnitine palmitoyltransferase 1A)
- CPT1B (carnitine palmitoyltransferase 1B)
- CPT1C (carnitine palmitoyltransferase 1C)
- CPT2 (carnitine palmitoyltransferase 2)
- CRAT (carnitine O-acetyltransferase)
- CROT (carnitine O-octanoyltransferase)
- CUL5 (cullin 5)
- DBT (dihydrolipoamide branched chain transacylase E2)
- DLAT (dihydrolipoamide S-acetyltransferase)
- DLST (dihydrolipoamide S-succinyltransferase)
- EP300 (E1A binding protein p300)
- F6TB05
- F7CFF5
- F7CRT4
- FASN (fatty acid synthase)
- GNPAT (glyceronephosphate O-acyltransferase)
- GPAM
- GPAT2
- GPAT3
- GPAT4
- HADHB (hydroxyacyl-CoA dehydrogenase trifunctional multienzyme complex subunit beta)
- HMGCS1 (3-hydroxy-3-methylglutaryl-CoA synthase 1)
- HMGCS2 (3-hydroxy-3-methylglutaryl-CoA synthase 2)
- LPCAT1
- LPCAT2
- LPCAT4
- OXSM (3-oxoacyl-ACP synthase, mitochondrial)
- PDHX (pyruvate dehydrogenase complex component X)
- PIGW (phosphatidylinositol glycan anchor biosynthesis class W)
- POMK (protein O-mannose kinase)
- SCP2 (sterol carrier protein 2)
- TAFAZZIN (tafazzin, phospholipid-lysophospholipid transacylase)
- TMEM68 (transmembrane protein 68)
- ZDHHC1 (zinc finger DHHC-type containing 1)
- ZDHHC12 (zinc finger DHHC-type palmitoyltransferase 12)
- ZDHHC13 (zinc finger DHHC-type palmitoyltransferase 13)
- ZDHHC14 (zinc finger DHHC-type palmitoyltransferase 14)
- ZDHHC15 (zinc finger DHHC-type palmitoyltransferase 15)
- ZDHHC16 (zinc finger DHHC-type palmitoyltransferase 16)
- ZDHHC17 (zinc finger DHHC-type palmitoyltransferase 17)
- ZDHHC18 (zinc finger DHHC-type palmitoyltransferase 18)
- ZDHHC19 (zinc finger DHHC-type palmitoyltransferase 19)
- ZDHHC2 (zinc finger DHHC-type palmitoyltransferase 2)
- ZDHHC20 (zinc finger DHHC-type palmitoyltransferase 20)
- ZDHHC21 (zinc finger DHHC-type palmitoyltransferase 21)
- ZDHHC22 (zinc finger DHHC-type palmitoyltransferase 22)
- ZDHHC23 (zinc finger DHHC-type palmitoyltransferase 23)
- ZDHHC24 (zinc finger DHHC-type containing 24)
- ZDHHC3 (zinc finger DHHC-type palmitoyltransferase 3)
- ZDHHC4 (zinc finger DHHC-type palmitoyltransferase 4)
- ZDHHC5 (zinc finger DHHC-type palmitoyltransferase 5)
- ZDHHC6 (zinc finger DHHC-type palmitoyltransferase 6)
- ZDHHC7 (zinc finger DHHC-type palmitoyltransferase 7)
- ZDHHC8 (zinc finger DHHC-type palmitoyltransferase 8)
- ZDHHC9 (zinc finger DHHC-type palmitoyltransferase 9)

GO term: acyltransferase activity
Catalysis of the transfer of an acyl group from one compound (donor) to another (acceptor).
Identifier: GO:0016746
Synonyms: transferase activity, transferring acyl groups
Parent terms: is a transferase activity
Child terms with annotated genes: acyltransferase activity, transferring groups other than amino-acyl groups (223); aminoacyltransferase activity (471); acyltransferase activity, acyl groups converted into alkyl on transfer (5); amino acid acyltransferase activity (12)
